GO term: zinc chaperone activity
Species: Arabidopsis thaliana
Database: Gene Ontology annotations
Description: Binding to and delivering zinc ions to a target protein.
Identifier: GO:0140827
Synonyms: zinc carrier activity
Parent terms: is a metallochaperone activity
Aspect: molecular function
Evidence codes: IBA biological aspect of ancestor; ISS sequence or structural similarity

Genes annotated directly (3):
- PTAC17 (plastid transcriptionally active 17): enables, IBA
- AT1G26520 (Cobalamin biosynthesis CobW-like protein): enables, ISS PMID:37965006
- AT1G15730 (Cobalamin biosynthesis CobW-like protein): enables, IBA
